GTP cyclohydrolase I regulator activity
Macaca mulatta, Gene Ontology annotations

Binds to and modulates the activity of GTP cyclohydrolase I. GTP cyclohydrolase I activity catalyzes the reaction: GTP + 2 H2O = formate + 2-amino-4-hydroxy-6-(erythro-1,2,3-trihydroxypropyl)-dihydropteridine triphosphate.

Identifier: GO:0060308
Parent terms: is a enzyme regulator activity
Aspect: molecular function
Evidence codes: IBA biological aspect of ancestor

Genes annotated directly (1):
- GCHFR (GTP cyclohydrolase I feedback regulator): enables, IBA
